SEMA4C (Homo sapiens): relations recorded in curated interaction databases

SEMA4C interacts with APOM (BioGRID) [PMID 33961781]; ARF6 (BioGRID) [PMID 34079125]; ARFGEF1 (BioGRID) [PMID 33961781]; ARL8A (BioGRID) [PMID 35844135]; ARVCF (BioGRID) [PMID 33961781]; ATG16L1 (BioGRID) [PMID 37689310]; ATP1B3 (BioGRID) [PMID 26186194]; ATP1B4 (BioGRID) [PMID 26186194]; ATP7A (BioGRID) [PMID 33961781]; ATR (BioGRID) [PMID 33961781]; BTAF1 (BioGRID) [PMID 33961781]; BTBD1 (BioGRID) [PMID 33961781]; BUB1B (BioGRID) [PMID 33961781]; C11orf52 (BioGRID) [PMID 34079125]; CAND2 (BioGRID) [PMID 33961781]; CANX (BioGRID) [PMID 35271311]; CFTR (IntAct) [PMID 36012204]; CHUK (BioGRID) [PMID 33961781]; CIP2A (BioGRID) [PMID 33961781]; CKAP5 (BioGRID) [PMID 33961781]; COG2 (BioGRID) [PMID 33961781]; COG4 (BioGRID) [PMID 33961781]; CYSRT1 (IntAct/BioGRID) [PMID 32296183]; DCT (BioGRID) [PMID 33961781]; DIRAS3 (BioGRID) [PMID 34079125].
SEMA4C interacts with DLG1 (HPRD) [PMID 11134026]; DLG2 (BioGRID/HPRD) [PMID 11134026]; DLG3 (BioGRID/HPRD) [PMID 11134026]; DLG4 (BioGRID/HPRD) [PMID 11134026]; DNAAF5 (BioGRID) [PMID 33961781]; DYNC2H1 (BioGRID) [PMID 33961781]; ELMO2 (BioGRID) [PMID 33961781]; ELOVL5 (BioGRID) [PMID 34079125]; ESR1 (IntAct/BioGRID) [PMID 31527615]; ESR2 (BioGRID) [PMID 29509190]; EXOC5 (BioGRID) [PMID 33961781]; EXOC6 (BioGRID) [PMID 33961781]; EXOC7 (BioGRID) [PMID 33961781]; FAM114A2 (BioGRID) [PMID 33961781]; FBXO2 (BioGRID) [PMID 33961781]; FBXO6 (BioGRID) [PMID 22268729]; FCER1A (BioGRID) [PMID 33961781]; FIGNL1 (BioGRID) [PMID 33961781]; FLCN (BioGRID) [PMID 33961781]; GCLM (BioGRID) [PMID 33961781]; GIPC1 (IntAct/BioGRID/HPRD) [PMID 10318831, 29467281, 33961781]; GIPC2 (BioGRID) [PMID 33961781]; GJA1 (BioGRID) [PMID 34079125]; GJD3 (BioGRID) [PMID 34079125]; HEATR3 (BioGRID) [PMID 33961781].
SEMA4C interacts with HELLS (BioGRID) [PMID 33961781]; HK2 (BioGRID) [PMID 33961781]; HLA-DQA1 (BioGRID) [PMID 33961781]; HRAS (BioGRID) [PMID 30442766]; HSD3B7 (BioGRID) [PMID 34079125]; HSF2BP (IntAct/BioGRID) [PMID 32296183]; HTR3C (BioGRID) [PMID 26186194]; IKBKG (BioGRID) [PMID 33961781]; IL13RA2 (IntAct/BioGRID) [PMID 28514442]; KCNK3 (IntAct) [PMID 36012204]; KIF14 (BioGRID) [PMID 33961781]; KLHL42 (BioGRID) [PMID 33961781]; KRAS (IntAct/BioGRID) [PMID 30194290, 30442766, 34079125]; KRT16 (IntAct/BioGRID) [PMID 32296183]; KRT27 (IntAct/BioGRID) [PMID 32296183]; KRT31 (IntAct/BioGRID) [PMID 25416956, 32296183]; KRT34 (IntAct/BioGRID) [PMID 32296183]; KRT40 (IntAct/BioGRID) [PMID 25416956]; KRTAP6-3 (BioGRID) [PMID 32296183]; LAMTOR1 (BioGRID) [PMID 34079125]; LGALS1 (BioGRID) [PMID 33961781]; LMBR1L (BioGRID) [PMID 31073040]; LRBA (BioGRID) [PMID 33961781]; LRRN4CL (BioGRID) [PMID 33961781]; LYN (BioGRID) [PMID 34079125].
SEMA4C interacts with MAPT (IntAct) [PMID 35063084]; MCOLN3 (BioGRID) [PMID 26186194]; MSTO1 (BioGRID) [PMID 33961781]; MTOR (BioGRID) [PMID 33961781]; MYO6 (IntAct/BioGRID) [PMID 29467281]; MZT2B (BioGRID) [PMID 33961781]; NBEAL2 (BioGRID) [PMID 33961781]; NBPF19 (BioGRID) [PMID 32296183]; NCAPD3 (BioGRID) [PMID 33961781]; NCDN (HPRD) [PMID 11162505]; NF1 (BioGRID) [PMID 33961781]; NOTCH2NLA (IntAct/BioGRID) [PMID 25416956, 32296183]; NOTCH2NLC (IntAct) [PMID 32296183]; NRAS (IntAct/BioGRID) [PMID 30194290, 30442766, 30639242]; NUB1 (BioGRID) [PMID 33961781]; OCLN (BioGRID) [PMID 34079125]; OTULINL (BioGRID) [PMID 31056421]; PCDHB3 (BioGRID) [PMID 33961781]; PDSS1 (BioGRID) [PMID 33961781]; PEX1 (IntAct) [PMID 32814053]; PEX19 (BioGRID) [PMID 33961781]; PKM (BioGRID) [PMID 33961781]; PLAA (BioGRID) [PMID 33961781]; PLXNB2 (BioGRID) [PMID 33961781]; PNMA1 (IntAct/BioGRID) [PMID 25416956, 32296183].
SEMA4C interacts with PRORP (BioGRID) [PMID 33961781]; RAB11A (BioGRID) [PMID 34079125, 37232246]; RAB25 (BioGRID) [PMID 37232246]; RAB35 (BioGRID) [PMID 34079125]; RAB3B (BioGRID) [PMID 34079125]; RAB4A (BioGRID) [PMID 34079125, 37232246]; RAB5A (BioGRID) [PMID 34079125]; RAB5C (BioGRID) [PMID 34079125]; RAB7A (BioGRID) [PMID 34432599]; RAB9A (BioGRID) [PMID 34079125]; RAMP3 (BioGRID) [PMID 33961781]; RCHY1 (IntAct/BioGRID) [PMID 25416956]; RHOB (BioGRID) [PMID 34079125]; RIGI (BioGRID) [PMID 32513696]; SARM1 (BioGRID) [PMID 33961781]; SEC61B (BioGRID) [PMID 34079125]; SEC62 (BioGRID) [PMID 34079125]; SEMA4A (BioGRID) [PMID 33961781]; SFTPC (BioGRID) [PMID 33961781]; SMC2 (BioGRID) [PMID 33961781]; SNX27 (BioGRID) [PMID 34315543]; SNX5 (BioGRID) [PMID 33961781]; SPACA1 (IntAct/BioGRID) [PMID 26186194, 28514442, 33961781]; STAG2 (BioGRID) [PMID 33961781]; STAT3 (BioGRID) [PMID 33961781].
SEMA4C interacts with STX4 (BioGRID) [PMID 34079125]; STX7 (BioGRID) [PMID 34079125]; SYMPK (BioGRID) [PMID 33961781]; TBC1D9B (BioGRID) [PMID 33961781]; TBRG4 (BioGRID) [PMID 33961781]; TEX264 (BioGRID) [PMID 33961781]; TGFBRAP1 (BioGRID) [PMID 33961781]; TGOLN2 (IntAct/BioGRID) [PMID 29568061]; TMEM17 (IntAct/BioGRID) [PMID 26638075]; TMEM30A (BioGRID) [PMID 26186194]; TMEM30B (IntAct/BioGRID) [PMID 28514442]; TMT1A (BioGRID) [PMID 34079125]; TNF (BioGRID) [PMID 26186194]; TNFSF8 (IntAct/BioGRID) [PMID 28514442, 33961781]; TNPO2 (BioGRID) [PMID 33961781]; TNPO3 (BioGRID) [PMID 33961781]; TRIM25 (BioGRID) [PMID 29117863]; TRIM54 (IntAct/BioGRID) [PMID 31391242]; TRIM9 (BioGRID) [PMID 33961781]; TSC2 (BioGRID) [PMID 33961781]; TTC28 (BioGRID) [PMID 33961781]; TUBGCP3 (BioGRID) [PMID 33961781]; UBE4A (BioGRID) [PMID 33961781]; UPK2 (BioGRID) [PMID 33961781]; USHBP1 (IntAct/BioGRID) [PMID 32296183].
SEMA4C interacts with VPS16 (BioGRID) [PMID 33961781]; VPS18 (BioGRID) [PMID 33961781]; VSIG4 (BioGRID) [PMID 26186194]; WAPL (BioGRID) [PMID 33961781]; WFS1 (IntAct) [PMID 32814053]; XPO4 (BioGRID) [PMID 33961781]; YY1 (BioGRID) [PMID 33961781]; ZFAND2A (BioGRID) [PMID 33961781].